Organism: Canis lupus familiaris
Source: Gene Ontology annotations
Aspect: biological process
Evidence codes: IBA biological aspect of ancestor; IEA electronic annotation

Genes annotated directly: involved in, IEA (17):
A0A8I3NFQ4, ANAPC10, ANAPC11, ANAPC16, ANAPC7, AREL1, CDC16, CUL5, PRKN, RNF7, UBE2B, UBE2E3, UBE2H, UBE2S, UBE2T, UBR4, UBR5

Genes annotated directly: involved in, IBA; IEA (7):
UBE2E2, CDC26, ANAPC1, ANAPC5, ANAPC13, ANAPC2, ANAPC4

Genes annotated directly: involved in, IBA (8):
- LOC102155658 (ubiquitin-conjugating enzyme E2 L3-like)
- A0A8I3PBI6
- A0A8I3PP13
- A0A8I3P206
- UBE2L3 (ubiquitin conjugating enzyme E2 L3)
- A0A8I3N8B9
- A0A8I3PFH5
- A0A8I3N4L9

GO term: protein K11-linked ubiquitination
A protein ubiquitination process in which ubiquitin monomers are attached to a protein, and then ubiquitin polymers are formed by linkages between lysine residues at position 11 of the ubiquitin monomers. K11-linked polyubiquitination targets the substrate protein for degradation. The anaphase-promoting complex promotes the degradation of mitotic regulators by assembling K11-linked polyubiquitin chains.
Identifier: GO:0070979
Parent terms: is a protein polyubiquitination
